LMBR1
Homo sapiens, miEAA, NPInter mature

microRNAs (61):
- hsa-miR-371a-3p
- hsa-miR-548g-3p
- hsa-miR-30e-3p
- hsa-miR-744-3p
- hsa-miR-493-5p
- hsa-miR-563
- hsa-miR-548x-3p
- hsa-miR-3143
- hsa-miR-379-3p
- hsa-miR-301a-3p
- hsa-miR-361-3p
- hsa-miR-1323
- hsa-miR-548c-3p
- hsa-miR-23a-3p
- hsa-miR-1250-5p
- hsa-miR-548f-3p
- hsa-miR-126-3p
- hsa-miR-432-3p
- hsa-miR-193b-3p
- hsa-miR-548o-3p
- hsa-miR-586
- hsa-miR-514b-3p
- hsa-miR-380-3p
- hsa-miR-30d-3p
- hsa-miR-376b-3p
- hsa-miR-144-3p
- hsa-miR-374a-3p
- hsa-miR-337-3p
- hsa-miR-409-5p
- hsa-miR-302c-3p
- hsa-miR-301b-3p
- hsa-miR-4295
- hsa-miR-377-3p
- hsa-miR-548u
- hsa-miR-130b-3p
- hsa-miR-23b-3p
- hsa-miR-517-5p
- hsa-miR-548w
- hsa-miR-708-3p
- hsa-miR-486-3p
- hsa-miR-4275
- hsa-miR-4328
- hsa-miR-454-3p
- hsa-miR-200b-3p
- hsa-miR-30c-1-3p
- hsa-miR-514a-3p
- hsa-miR-551b-3p
- hsa-miR-548l
- hsa-miR-491-3p
- hsa-miR-641
- hsa-miR-30b-3p
- hsa-miR-759
- hsa-miR-30a-3p
- hsa-miR-548a-5p
- hsa-miR-1193
- hsa-miR-376a-3p
- hsa-miR-224-3p
- hsa-miR-130a-3p
- hsa-miR-548n
- hsa-miR-3164
- hsa-miR-944
